Organism: Drosophila melanogaster
Source: FlyEnrichr library GO Biological Process 2018
Set type: genes annotated to a Gene Ontology biological process

Genes (17):
- Arpc5 (Actin-related protein 2/3 complex, subunit 5)
- aru (arouser)
- Atx2 (Ataxin-2)
- Btk (Bruton tyrosine kinase)
- Cdc42 (Cell division cycle 42)
- conu (conundrum)
- flr (flare)
- gek (genghis khan)
- GMF (Glia maturation factor)
- LamC (Lamin C)
- nwk (nervous wreck)
- PsGEF (Protostome-specific GEF)
- ringer (ringmaker)
- ssh (slingshot)
- twf (twinfilin)
- Vrp1 (Verprolin 1)
- WASp (WASp)

Set: regulation of protein polymerization (GO:0032271)
